Organism: Homo sapiens
Source: ChEA3, GTEx co-expression library
Content: the 300 genes whose expression follows the factor's most closely across GTEx samples

Co-expressed genes (300):
ZNF354C, ZNF337, LATS1, ZNF665, LRCH3, USP45, ZNF283, CASP8AP2, PAXIP1-AS2, SPIN3, ZNF354B, EMSY, KIAA1614, PRIMPOL, ZNF175, PHF2, INPP5B, PHIP, PCDHGA6, ZNF841, ZNF527, SOCS5, ZNF491, ZNF660, ZNF484,
SHPRH, TAS2R14, ZNF528, MAGI2-AS3, ATRX, ZNF549, KMT2A, U2SURP, ZNF234, ZBTB8A, FGFR1, HDX, NPR2, ZNF225, ZNF37A, TRIM52, CEP120, ZFP37, TAF1, ZNF718, ZNF221, MAP3K7, UHRF2, SNRNP48, ZNF454,
ZNF343, ZNF280D, ZNF566, SMAD4, ZBED8, ZNF320, ZNF397, LRCH1, NEK9, ZSCAN26, ZNF615, ZSCAN23, ZNF286B, PCDHB18P, GFOD3P, DDA1, LINC01772, CPSF6, RUNX1T1, PEX16, TTC21B, VPS13C, NSD3, ZNF286A, ZNF678,
TAS2R5, TRMT10B, CGGBP1, ZEB1-AS1, PCDHGA5, ZNF112, STARD4-AS1, ZNF12, ZNF493, ICE2, GPALPP1, SKI, ZNF785, ATP8B2, FAM133B, MAML1, TIGD7, KATNB1, ERCC6L2, TXLNG, ZNF333, JMJD1C, ZSCAN30, ZSCAN12, ZNF322,
PIK3CA, TRDMT1, PNISR, RAD52, ZNF28, CNTLN, PCID2, SETD5, ZNF702P, MIEN1, COPE, ZNF37BP, LINC02145, UBR1, CROCCP3, BDP1, SENP7, FUBP1, MPHOSPH8, EPC2, PHC3, SLC26A10P, ZNF17, ZFPM2, ZNF781,
RBFOX2, ZC3H7A, ZNF559, PTRHD1, ZNF558, TLL1, CEP44, FAM156B, PDE6C, PLCB4, ZNF136, ICE1, ZNF224, ZNF568, DCAF17, TAS2R19, MON2, TMSB15B, PLEKHA8, EZH1, PRP4K, ATP6V1F, ZNF160, ZNF235, POLK,
TRIO, ADAMTS9-AS2, KRABD5, BICD1, ING3, TULP3, ZNF70, ZNF471, TRPM7, ZNF251, ZNF519, ZBTB46, REV1, ZNF32-AS2, RBM12B, MED23, ZNF521, CTDSP2, HECTD2, ZNF585A, MTX3, ZNF625, KRABD4, PSENEN, TYW3,
HEATR6, CEP290, ZNF502, SOS1, HCG11, LINC02102, ZSCAN20, SMAD5, CHD9, GABPA, ZXDA, WDR75, TSTD2, ZNF791, PABPC5, NUP54, ZNF45, ARNT, STXBP4, ZNF548, ARPC5L, CTDSPL2, MRPL28, TBCK, ZNF442,
ZNF767P, ZNF620, ATP6V0D1, DTWD1, GARRE1, SLC12A4, NPHP3, MCM3AP-AS1, GRAMD1C, RBMS3, TRAPPC5, ZNF32-AS1, KRIT1, ZNF34, TNRC6A, ZNF532, TLE2, ZNF514, ATF7, RFXAP, MED17, SKIC3, SUN1, ZNF567, SMC5,
KLHDC1, ZFAND1, ZNF512, DELE1, PAXBP1, PCDHB12, CCNT2, TXNL4A, LINC00630, ZKSCAN8, BMP1, ZFP82, FKBP7, TRMT13, ZNF879, NFKBIB, PCDHB15, ZNF445, SRRM1, CREBZF, ZNF614, SPEN, PURB, DUSP12, ANKRD36B,
MAP3K12, ZNF496, SGCE, THUMPD2, MTCL2, ZNF227, CWC22, PGBD1, TET1, ZNF699, DNAJC13, ZNF880, BAZ1B, ZFP30, TNS2, HNRNPH3, MAB21L1, ZNF816, CYP2U1, HNRNPA1L2, CEP89, ZNF417, TOLLIP, GPATCH8, OTUB1,
DGCR6L, CCDC144BP, ZBTB10, GET3, ZNF461, KIF7, LSM4, ZNF510, ZBED5, NUP160, ZNF780B, PPIG, ZNF790-AS1, SRSF1, NR2F2-AS1, PRCD, ZFX, KMT2E, LENG8-AS1, GABPB2, ZNF253, ZFP2, RNF126, TAS2R20, ZNF83

Transcription factor: ZNF347 (zinc finger protein 347)
